# glucocorticoid-remediable aldosteronism

Organism: Mus musculus
Source: Alliance of Genome Resources disease annotations
Evidence codes: IEA electronic annotation

A primary hyperaldosteronism characterized by variably expressed and severe hypertension, hyperaldosteronism and abnormal adrenal steroid production which improve with exogenous glucocorticoid administration that has material basis in a chimeric gene formed of the CYP11B2 and CYP11B1 genes on chromosome 8q24.3.

Associated genes (2):
- Cyp11b2 (cytochrome P450, family 11, subfamily b, polypeptide 2): implicated via orthology, IEA based on CYP11B1 (Hsa)
- Cyp11b1 (cytochrome P450, family 11, subfamily b, polypeptide 1): implicated via orthology, IEA based on CYP11B1 (Hsa)

Identifier: DOID:14080
Synonyms: ACTH-dependent hyperaldosteronism syndrome; aldosteronism sensitive to dexamethasone; familial hyperaldosteronism type I; FH I; glucocorticoid-suppressible hyperaldosteronism; GRA
Parent terms: is a primary hyperaldosteronism
